Organism: Homo sapiens
Source: Enrichr library Rummagene transcription factors
Set type: gene sets mined from supplementary tables of open-access papers
Resource: https://rummagene.com/

Genes (38):
- CCL11 (C-C motif chemokine ligand 11)
- CCL13 (C-C motif chemokine ligand 13)
- CCL18 (C-C motif chemokine ligand 18)
- CCL2 (C-C motif chemokine ligand 2)
- CCL27 (C-C motif chemokine ligand 27)
- CCL3 (C-C motif chemokine ligand 3)
- CCL3L1 (C-C motif chemokine ligand 3 like 1)
- CCL3L3 (C-C motif chemokine ligand 3 like 3)
- CCL4 (C-C motif chemokine ligand 4)
- CCL4L1 (C-C motif chemokine ligand 4 like 1)
- CCL4L2 (C-C motif chemokine ligand 4 like 2)
- CCL5 (C-C motif chemokine ligand 5)
- CCL7 (C-C motif chemokine ligand 7)
- CCL8 (C-C motif chemokine ligand 8)
- CLEC11A (C-type lectin domain containing 11A)
- CSF1 (colony stimulating factor 1)
- CXCL1 (C-X-C motif chemokine ligand 1)
- CXCL10 (C-X-C motif chemokine ligand 10)
- CXCL2 (C-X-C motif chemokine ligand 2)
- CXCL3 (C-X-C motif chemokine ligand 3)
- CXCL9 (C-X-C motif chemokine ligand 9)
- FGF2 (fibroblast growth factor 2)
- HGF (hepatocyte growth factor)
- ICAM1 (intercellular adhesion molecule 1)
- IL12A (interleukin 12A)
- IL12B (interleukin 12B)
- IL16 (interleukin 16)
- IL18 (interleukin 18)
- IL1RN (interleukin 1 receptor antagonist)
- IL2RA (interleukin 2 receptor subunit alpha)
- IL7 (interleukin 7)
- KITLG (KIT ligand)
- MIF (macrophage migration inhibitory factor)
- PDGFB (platelet derived growth factor subunit B)
- TNF (tumor necrosis factor)
- TNFSF10 (TNF superfamily member 10)
- VCAM1 (vascular cell adhesion molecule 1)
- VEGFA (vascular endothelial growth factor A)

Set: PMC9978757-bmjmed-2022-000157supp002.xlsx-ST12 - Outcome colocalization-Gene KLF6
Study: PMC9978757
